axon guidance receptor activity
Mus musculus, Gene Ontology annotations

Combining with an extracellular messenger and transmitting the signal from one side of the membrane to the other to results in a change in cellular activity involved in axon guidance.

Identifier: GO:0008046
Synonyms: receptor activity involved in axon guidance
Parent terms: is a transmembrane signaling receptor activity
Aspect: molecular function
Evidence codes: IBA biological aspect of ancestor; IDA direct assay; IEA electronic annotation; IMP mutant phenotype; ISO sequence orthology

Genes annotated directly (11):
- L1cam (L1 cell adhesion molecule): enables, IBA
- Robo2 (roundabout guidance receptor 2): enables, ISO
- Gfra3 (glial cell line derived neurotrophic factor family receptor alpha 3): enables, IMP PMID:12160745
- Ephb3 (Eph receptor B3): enables, IDA PMID:11532925; IEA
- Robo1 (roundabout guidance receptor 1): enables, IEA; ISO
- Hmcn2 (hemicentin 2): enables, IBA
- Epha7 (Eph receptor A7): enables, IMP PMID:16301174
- Ephb1 (Eph receptor B1): enables, IDA PMID:11532925; IEA
- Palld (palladin, cytoskeletal associated protein): enables, IBA
- Sema5a (sema domain, seven thrombospondin repeats (type 1 and type 1-like), transmembrane domain (TM) and short cytoplasmic domain, (semaphorin) 5A): enables, IDA PMID:12506007
- Ephb2 (Eph receptor B2): enables, IDA PMID:11532925; IEA
